# cellular response to UV-A (GO:0071492)

Organism: Rattus norvegicus
Source: miEAA, GO Annotations indirect mature

microRNAs (6):
- rno-miR-290
- rno-miR-664-3p
- rno-miR-29b-3p
- rno-miR-132-3p
- rno-miR-338-3p
- rno-miR-125a-5p
